Organism: Homo sapiens
Source: Enrichr library Rummagene signatures
Set type: gene sets mined from supplementary tables of open-access papers
Resource: https://rummagene.com/

Labelled down (1863):
ARHGAP17, SPSB2, MROH9, L3MBTL4, TOB2, APOA1, SWI5, ADAM17, SLC22A23, ZSCAN22, PLXNA3, NBL1, MET, STXBP4, NUAK2, HDAC1, TJP1, CRABP1, CCND1, MTERF2, TNFRSF10B, ACAT1, PCCA, ITGAV, TEAD1,
UBE2H, ARFGAP3, CPSF4L, KMT2C, ICAM4, CLK1, KHDC4, RETREG1, UNC45B, GCH1, TMEM236, ATP1B3, LAMC2, PIM3, PHF2, NID1, POLR2H, DOCK9, CCDC83, PAF1, PPT2, GCSAM, ZNF597, SLC41A1, RBM22,
SDF2, HNRNPU, TMTC1, SPEM2, TBCK, AGMO, MCL1, HS1BP3, ZNF735, DUOXA2, UTP4, ELOA, SMG6, PRP4K, EPHX2, SLC26A2, GNAL, ZC3H11B, PDE1A, NUFIP2, ERICH4, UBE2D3, PGRMC1, SERPINB8, DCP1A,
AUP1, SDE2, RUBCNL, LRG1, RPL37AP8, RBPMS2, PKDCC, H2AC8, RPS27, WSB1, FBXL7, SLC24A1, CLCN1, TRNAU1AP, OSBPL9, SLCO4A1, PAPOLB, MYL11, FIBIN, P4HA1, DZIP1L, RPL6, COL9A3, VPS35L, LRRC37A,
ENPP6, APBB2, ACO1, DDI1, SEMA4A, PRICKLE3, GTF2B, CLMN, MTRR, STAB2, NELFE, ADAM33, CTNNB1, LRRC37A3, PARP16, VEZF1, CCL4L1, CDKN2AIP, TMEM184B, TRIB1, EGFL6, BCAT2, PTN, SLC47A1, WAC,
UCN2, PRSS53, RSPRY1, FMO2, TNFAIP3, CLCA2, EZH2, EDN1, SLC37A3, FAM107B, OR2A42, SON, CILP2, SRARP, ROBO1, MSH6, LETM2, IL6, FRZB, PRPF38A, WDR20, AKR1C4, PGAP1, ATL2, SAMD4B,
TCAP, SERTAD1, PIAS1, AHCYL2, ZRANB1, MTUS1, TMEM39A, PLCB4, CKS2, KIAA1958, SLC22A8, DLST, TMOD3, MEX3C, LAG3, SHBG, MED13L, IGSF10, IFIT1, TASOR2, ANXA5, NFKBIZ, STAP2, LMBR1L, PRX,
PLCXD1, PRRC2C, TMEM59, DUSP5, TRA2A, HSPH1, MORC4, LYRM1, LYPD3, FER, SLC22A3, PTP4A1, GRB10, HNRNPCL2, SLF1, SLC6A4, DSEL, CYBRD1, NDUFAF3, INTS6, PI4KB, MSTO1, SLFN13, SIDT2, PHLDA1,
NUP160, VSIG10L, CAPN7, CHRAC1, SCARA5, TPBG, FHIP1A, PCNX4, MAPK8, H2BC18, TSACC, HOOK2, YWHAQ, ASTL, ADCY3, ARHGAP10, BIRC3, CKM, RPS2, ENTPD6, MTHFR, SPINT2, ETS2, BICC1, LLGL2,
PABPC1L, BCL9L, SPATS2L, BMX, DNAJB6, PHF8, NFATC3, PVRIG, PABPC4, SMCHD1, GABARAPL3, OGT, CDKN1B, OSR1, DNAJA4, TECR, MMGT1, CNOT2, ACSL4, DDIT4, ICAM2, FER1L6, SLC9B1, MYO10, TWIST1,
STK26, MMP19, SCUBE1, TMOD1, ADAMTS5, TNFRSF10A, MOB4, NACA, PLIN5, CNKSR1, MICOS10-NBL1, SYTL4, PCDHGB4, FAT4, FOXC1, TEX14, PGM2, NKX3-1, PCDHGA8, APBA3, NUP188, ASPRV1, KCNK7, STIMATE, ESR2,
ARGLU1, TOPORS, PPP6R3, TCTN3, MYCBP, HP1BP3, RARRES2, PRPSAP1, SERPINB1, NAA15, LRCH3, CSDC2, TP53INP2, TVP23C, SLC52A3, TMEM150A, MYL1, CLEC18C, ARF4, SACK1G, RALGPS2, CCT5, KERA, GPR83, SLC39A6,
SESN1, GABPB1, ABCF2-H2BK1, SYNJ2, OR2H2, LRRC37B, RBM14-RBM4, SHROOM1, SIK1, NOLC1, THSD4, TMEM181, ADORA2B, JCAD, PLAGL2, ZNF512, ZBTB32, FSCN2, AMELX, ALLC, NUP54, HSPA8, SFMBT1, TTC4, SEMA5A,
ILF3, SEC24B, DDX47, LIG3, CRELD1, SERPINE3, AMPD3, PPP4R2, VIT, TCEAL9, AADACL2, RGL3, MAP4K5, HSP90AA4P, BICDL2, SNAI2, CCDC117, PHLDB1, FGF10, NR2E3, SLC25A29, LRRC37A2, TPD52L2, CHTOP, KLF15,
RPL12, SPTLC3, THAP2, DENND5A, DOCK1, FOSL2, ARHGEF5, STRN3, SERTAD3, STAT3, MGARP, NINL, STAG2, TXNIP, ATP11A, EMD, NR4A1, BMP8A, ZBTB38, SRGAP2, PRLR, EMILIN3, RPL24, FTSJ3, TMEM70,
DNAJC14, NAB1, NHLRC2, FGFR4, KLF8, DSC1, ARMCX2, SLC7A11, ZNF722, WDR44, URB1, EID3, SNX9, PRPF3, WDR86, GOLPH3, NCCRP1, HNRNPDL, GDF9, KDR, PPARA, STX4, SLC22A2, GKAP1, TNFSF18,
BTG1, ZNF644, TBC1D8, ALG9, IAH1, MYL6, PRR29, DSG1, PPP1R1B, ATP1A4, PVR, PRXL2C, PSME4, TGM1, SNCAIP, SLC10A1, PRKAG2, TMEM45B, RPL30, MED21, FCHSD2, ERRFI1, SMARCD2, NAXD, EMP2,
RFLNA, TACC1, NAA38, PCDHGB5, CYP4X1, KANK1, ARRDC2, PROZ, TP53RK, WIPI1, CCL4L2, OR7C1, RCOR1, SEMA3C, GPRC5A, SELENBP1, SLC44A4, KLK10, INSRR, MISP, LCN2, SRRM1, CD274, BTAF1, NDRG1,
FAM124A, MOV10L1, MYO18A, GBX1, BTG2, TNFRSF10C, CHKA, FERMT2, HNRNPCL1, ZNF878, OPA3, FARP2, RTL5, EIF4G2, TSG101, BNIP3L, FAM222B, SSTR2, PPP1R15A, BGLAP, SAFB, YY1AP1, ITSN2, PPP1R27, AMMECR1L,
DSC3, ZDHHC5, ANKLE2, TMED4, PLPP3, TSC22D3, FRYL, RANBP3L, MPST, CD40, CLEC18B, RNF185, NIT1, SLC25A37, PCNX1, GABARAPL1, UGDH, ZNF665, CRABP2, FAM174B, EPHA7, CSF3, MOV10, ZIC3, PFKFB4,
PERM1, WWC2, NFKB1, SIK3, GABARAPL2, MYOZ3, INSC, CA13, CRYGN, PTK7, RPS11, PMF1, PTGFR, ARHGEF2, GABRR2, ATXN7, AXL, STK3, IL6ST, CSNK1A1, MYRFL, SRRM2, SNIP1, TOR1AIP1, PRPF8,
RPL34, INTS3, BCORL1, NAB2, TRA2B, PPTC7, HNRNPA1L2, MAF, RBM12, AREG, ZNF880, CCNL2, KLF5, BMP8B, GLT8D2, ABCA4, PTPN13, IGFN1, DNMBP, UBAP2, SMTN, PCGF3, ZDBF2, ZBTB2, XRRA1,
SELENOK, AKT2, SLC10A6, JAM2, LDLRAD3, FGFR2, CARHSP1, ARNT, RNASEH2C, ALX1, INTS6L, NDRG2, OR52N5, SLC71A1, TSC22D1, STRA6, IFRD1, HCAR1, PDCD6, JMJD6, RSRC2, SIX2, ANXA3, ZNF143, EEF1B2,
DNASE1L2, IRF1, SLC9C1, RASSF8, EIF1B, UHRF2, LY6G6C, THBS2, PTGER2, SH3PXD2A, ADIPOR2, KCTD10, MYOZ2, LAMA2, TNFRSF18, INPP1, MARVELD3, TKTL1, ANKRD17, TIMM23, TTC19, DNAJB1, SACK1C, SLFN11, ATF7,
BMP6, GTF2H2C_2, CES1P1, BBX, ZC3HAV1, PCBP1, OSER1, TFDP2, VAPB, RHBDL2, IRF6, GABRE, AMOTL2, VPS37A, MYO3A, SPINK7, MAMDC2, BNC2, STK35, GTPBP6, TUBB6, TMEM88, ARL4D, GLP1R, CGB1,
CSRP2, GSPT1, PCDHGA6, MRPL33, RCC1, TPTE2, MACO1, KDM6A, CHD1, ZDHHC3, SUN1, MT2A, FANCE, NFKB2, TNFRSF10D, ELP2, CCNB1IP1, SESTD1, ATF6, ACADL, DUOX2, SLC25A30, YPEL2, REP15, KDM3A,
GNL2, NNAT, ARID5B, VAMP3, TOR1AIP2, FBXO8, MYPN, ETV3, IL36R, CLEC3B, ZC3H7B, SLC2A12, PDE12, ANGPTL7, ZNF648, TNFSF15, CTTNBP2NL, B4GALT4, RRAS2, METTL4, ZNF385A, SMN2, NUP58, DSP, NMRK2,
RPS6KA3, PPP1R15B, SSBP3, TENT4A, KLHDC7A, LY6K, SLC26A7, TMPO, CTPS2, ROR1, HECTD2, NEK1, CLDN15, ZNF473, GPR161, GPBP1, ADRB2, MAN2A1, KCNK2, PHACTR2, IGBP1, CAVIN2, ABCA8, TGIF2, ASXL1,
SMARCC1, SPATA6, EFNA1, TMEM38B, ELOVL7, POF1B, CA1, RYK, BTD, WEE1, MYRIP, SPACA6, SRSF4, DYNC1I2, CCNT1, PCDHGB7, RNF152, ZNF347, SLC35D1, ZC3H11A, DOCK5, AVPR1A, TRAF4, EYA2, SLC43A1,
CFB, DDX27, CEACAM1, AMELY, BMP4, KPNA6, TAF1D, CYSTM1, ABI3BP, SLC23A3, CCL20, USP42, CA14, PDK1, PCDHGA4, SASH1, MEPCE, BIRC2, WNT16, CHIC2, MUSK, EFNA2, TMEM97, DIXDC1, PNRC1,
DEPTOR, EDAR, TRPM5, GART, MUC4, AOC2, TBC1D23, CEP83, AGO3, PMF1-BGLAP, KIAA1328, LDHA, RECK, NFKBIA, RAD54L, TBX18, PEX19, F10, NUB1, FBXO7, BAZ2A, HSPA1L, COL7A1, KPNA2, TULP1,
UBE2D1, RALGAPA1, PRKAR1A, SAV1, NUP88, MPZL1, KRT1, SPINK4, RRP1B, PCBP2, ADRA1D, HMGA1, CNN2, COLEC12, NAF1, KCTD19, CD177, PICALM, DAZAP1, PCDHB16, CHMP1B, PABIR1, AOX1, CNOT8, PDZD8,
SYNE2, RPL37, GADD45B, EDIL3, PDE4D, GNRH1, SIK2, MCTP1, PSG4, CFLAR, NBEAL1, IPO7, PDZK1P1, SH2D6, PPM1D, PCDHGA5, TGM2, NMUR2, LEAP2, MPP3, DPH1, UBR1, GULP1, TM7SF2, DMBT1,
NFE2L1, TM4SF1, FZD9, LRRC57, EIF4B, JADE3, IRF2, KANSL1L, TMPRSS2, OMD, CLCN2, TRPM3, DHTKD1, COPA, DHX15, SCNN1B, PNRC2, SP4, CAPN12, PCDHGA7, ATP10D, NOP58, CEBPD, ACTRT3, CASP9,
TVP23C-CDRT4, KDM7A, ABCA9, ATP13A3, KRT19, ESYT2, RBM5, VPS13D, PDZK1, AK3, CDC14C, ADGRF4, RFX1, ACSS2, FOXP1, NOP16, MCOLN3, TXNRD1, LSMEM1, MPC2, PROS1, CHD2, GLIPR1, BAG1, IGF2BP2,
BMP5, TTC17, FAXDC2, BTG3, F11, LUC7L, STIP1, CALCOCO2, CBLB, SLC17A3, PPP2R3A, ABCF2, TAF4B, LONRF1, EFCAB14, CAPN13, YME1L1, VHL, KLK8, MDN1, MID1, PLEKHN1, GABPB2, SH3BP4, CGB5,
FUBP1, RPUSD4, TSLP, PPRC1, IRAK3, XBP1, EPHA2, BACH2, GJB6, PIP5K1A, AIFM3, HDLBP, UBR5, DMKN, SARNP, H2AC4, CCN4, MIER3, S1PR3, ZFC3H1, CEMIP, CPEB2, SLC6A13, CNTROB, PCDH18,
MSX1, MT1X, SERPIND1, CCT3, RRAGC, ECM2, DHX9, FLT1, SCMH1, RSRP1, CGB7, USP3, CDK2, DERL1, ZNF506, TMEM100, SLC22A6, SMNDC1, PSG8, SLC7A2, RPS24, ZNF679, NFIL3, KDSR, COL2A1,
ALKAL2, SNED1, CRY1, IRS4, AKAP1, PSG3, KIF13B, CREM, LARP4, ANG, CEBPB, EFNB2, ATP11B, PA2G4, TLE6, CLEC4E, CCR9, NCOA3, COL4A6, PLA2R1, ARID2, CPA2, HNRNPCL4, GFPT2, ZNF607,
OXSR1, BZW1, CCDC68, CAV3, SLC9A4, DDX17, VSTM4, CYP7B1, SMN1, PRPF4, POLR1F, CA9, ZSWIM6, TSTD2, RAB2B, FNIP2, HOMER1, BSDC1, USP6NL, DUSP1, CMKLR2, WNK4, ZBTB35, MESD, UXT,
NTRK3, ZNF800, TTLL10, MED17, NRTN, POGZ, JUP, ZFHX4, NEBL, MED28, PAN2, DUSP2, MED24, OTUD4, B4GALT1, NUDT4, PCDHGA2, HDGF, ADRA2B, CREB3, ALCAM, PWWP3B, PKNOX1, GK5, VDAC2,
SFPQ, CEACAM19, HMGB1, TEX55, HBP1, NT5DC3, SYPL1, HSPA1B, TEX10, SLC71A2, C5AR2, SLC25A21, TOMM34, CD55, RASSF2, DSE, UBXN2A, QRICH2, CGB3, MOB3C, TFPI, CRK, SLC19A2, TAF7, CTBP2,
KCTD9, CYP1B1, CXCL2, TUB, ZSWIM7, SETD5, CCNK, IRAK2, FBXO46, DCDC2, STARD10, CDV3, H2AX, CPSF7, IL17RC, PAWR, FGFR1, TUFT1, KCNE4, ARHGEF39, TXLNG, F3, CEACAM7, KDM6B, KANK4,
ADNP2, DSG2, EFS, HDAC5, CXCL3, DAPK1, ISG20L2, ZNF136, MMUT, MYADM, ARSI, MAPRE1, MTRFR, GJB2, PKP2, CYP3A5, DNAH17, PCK1, RPS27A, TTLL8, LAPTM4A, SOX7, NR4A3, TMEM217, EMSY,
FKBP5, ELF2, MED30, ATRIP, TBX6, DNASE1, ANAPC16, PLEKHA3, KCTD14, PCDHGA11, ANO10, SACK1E, NSUN4, TGFBR3, LPAR1, ODC1, ZNF486, RBBP6, NT5C1B-RDH14, CAST, EIF1AD, AFDN, GPC4, SH3D19, NUP98,
PARD3, SIRT1, TBPL1, ACE2, OLAH, DUSP16, AKAP12, FUNDC2, CCNL1, EQTN, YBX3, IL3RA, WFDC2, KLF9, SLC5A10, JAM3, ELP1, RIOK1, KLKB1, MYBPC2, BANP, MGRN1, MTO1, ZFP36, JOSD1,
PCID2, DCUN1D3, PGK1, IL18, CFH, AVPI1, CSF1, CLK3, DPF2, PLEKHG4, CASP4, ILF2, KIAA1191, TRIB2, HIPK3, SH3RF1, SLC9B2, EIF2AK3, EIF4A3, GPHA2, BPGM, NUDT17, KATNA1, CYP4B1, CLEC18A,
IGBP1C, SPACDR, SGMS1, PROSER2, ZCCHC24, LPAR3, ASIP, RPL14, GPN3, AKR1C3, PTGDR, ASPA, SMG1, TRPM6, SBDS, LGR4, BDKRB1, TMEM165, CLDND2, LRRC42, SLC16A4, SLC9A2, ATL3, HSPD1, OCLN,
SOS2, MED13, INO80D, EP300, SERPINE1, TMX2, PSTPIP2, TMEM217B, SGMS2, UPK1B, IGF1R, GATC, CNOT1, RPL9, HDAC4, C2CD4A, NFYA, DDX21, RPS16, BAMBI, TBX3, GPBP1L1, TCF15, HSPA9, ERCC1,
ZHX2, HSP90AA1, LDHC, LRRC17, PABPC5, ST13, CSAD, GTF2H2, AFF4, AAMDC, KLRG2, DNAJB9, DCAF1, EIF4A1, USP54, GPR4, SMTNL2, HACD1, GATA5, BEST2, RANBP2, SEMA3D, GOLGA4, STK24, CYB5D1,
SKIL, TNFAIP2, EBF4, CCT4, B4GALT3, DMC1, TRIM31, RPS6, DNAH2, NCOA2, ZCCHC8, FKBP7, SERINC5, ELL2, CEP57L1, KTN1, SDHD, UTP11, RPTN, PHIP, SRSF6, MBNL2, USPL1, RGCC, DUSP22,
TCP1, OXT, OAT, GON4L, PGGHG, MYBL1, TFAP2C, CCL2, MEDAG, FOXA1, AKAP13, DYNLT2, ASL, MORF4L2, MRPS24, SLC10A3, GREB1, NCBP3, RLF, CNBP, GADL1, DENND2C, SPAG4, RANGAP1, DOT1L,
STIM2, TG, TFG, RASA2, KIRREL2, ATP1A2, CRADD, PIK3C2B, NET1, ARMC12, EGFR, DIPK2A, ZKSCAN7, BCL6, CLMP, ZBTB10, PACSIN3, ARL2, TENT5A, UNC5C, SALL4, XPNPEP2, SIX4, KLF3, UTP20,
FABP2, TP53I11, EVA1C, TREH, WDR72, TSPAN1, MAFF, HYAL1, SERBP1, PER1, TUT7, GPRC5D, PRMT5, CHMP4C, MED14, FOXK2, OXTR, FOXD2, HEXIM1, TAFA4, PRDM6, GNL3, CPED1, KRT15, MAD2L2,
UAP1, AMOTL1, KLF6, SERP1, ARIH1, ASS1, SLC22A1, SLC19A1, LDHAL6A, CGB8, CTR9, IL33R, PCDHGB8P, IKZF4, SH3BP5, KLHL21, PLPBP, DNTTIP2, SLC20A2, GAS1, EDA, ISM1, SLC6A12, PHF10, ZFAND2A,
PTGDS, SLC5A5, TRPM7, ZNF852, IZUMO1R, TMEM64, BPI, HAUS4, KBTBD2, NCOA1, CDC42SE1, FMO4, WNT11, HNRNPA1L3, KCNK5, KLHL15, PAQR5, CDC14A, EYA1, RND3, SEC22C, PIK3CA, CEACAM6, TMEM132C, PYGO1,
SRF, ZPLD1, MFSD2B, SLC9D1, PPP2R1B, RPS13, NHEJ1, SPSB1, MTRF1L, MTFR1, USP53, NFE2L3, SRSF2, CKMT2, RNF103, RNF183, PSG9, RNF139, TRIM29, ZNF655, NCAPG2, RPL37A, EGFLAM, GPC6, GUCY2F,
LSS, GMDS, LARP1B, ACOT12, FXYD4, GCLC, TCF12, TOMM7, UNC13B, FAM110B, FBXO25, CDC45, POLR3D, APOLD1, ECPAS, RAF1, CD164, SF1, WNT2B, PNLDC1, YOD1, DHDH, ZBTB34, EBF3, MRPL44,
ADAMTS9, TLE1, CCL22, NOTCH2, TBX15, GGCX, SLC26A6, SEC24A, SKIC8, DUSP14, NPM1, PDE7A, TAS2R1, NPHP3, MCMBP, TUBD1, NDNF, DDX3X, LSMEM2, KMT2E, SIAH2, OR51E2, CDO1, DHRS3, ECEL1,
ZFAND5, OR56B1, HNRNPM, TRIO, ALDH1A2, ARHGEF10, CTH, MAP3K20, CTNNA3, ZNF638, IKBKB, PSG7, ERGIC1, PRPF39, TIPARP, CNKSR3, TSPAN8, SPAG9, CTNNAL1, PPFIBP1, RYBP, PIGU, CALCA, ADPRHL1, PCDHB11,
ZNF160, SLC38A2, INSIG1, NPC1L1, CDC37, AFF1, ABL1, CERS2, SMURF2, TFPI2, CTNNA1, RHOB, NR6A1, SCEL, PCDHGB2, C4BPA, ACKR3, CXCL1, METTL21A, CYTH1, RPL5, CHRNB3, CDC14B, STK38, MCC,
CMSS1, ETFB, RAB33B, NXF1, OGN, ELAPOR2, COCH, BUD31, CEACAM5, GNG8, RNF169, FNDC3A, TDRP, SCNN1A, ACTN3, KAT6A, CDK3, PSG6, CLIC4, CGB2, AHNAK, CASP5, APOB, NEK3, SPEN,
GRTP1, PTGS2, PDE8A, CUL1, DHX34, GTF2H2C, SOD2, PPP1CB, PHB1, CERS5, FRK, ALG13, LENEP, CHST15, BACH1, CREB3L2, FBLN5, RFC1, POLR3C, TRIM69, IL18R1, SLC35G1, CPNE8, ZXDB, NOP2,
ANGPTL1, SLC6A1, PWP2, PHF13, ZNF333, USP12, UBB, CLDN19, SGCE, ALDH3A2, GRPEL1, RBBP7, HAS1, KLF4, ZC3H12A, INSR, FKBP4, ST13P5, ZNF275, HERPUD1, COL4A5, MAT1A, POPDC1, BEND7, ZBTB5,
PRMT1, DMTF1, ADCY5, MAP2K6, BAG3, LRRFIP2, LATS2, EPPK1, EPS8, RPL23A, SLC6A20, ETF1, PCF11, RPL35A, HECA, BTC, NT5C1B, MDC1, TRMT44, HYI, ZNF593, CDKN1C, WDCP, NUP210L, NOC3L,
KLF10, CHRNA10, AKR1C1, CAB39L, SLPI, SLC7A1, DXO, AGO2, RPS6KB1, CCNH, UBTD2, OR2A1, ACVR1, SOCS2, CHSY1, FLNB, VCAM1, HAL, GCGR, DDX5, HNRNPA1, GNE, BAZ1A, TSKU, TMEM253,
CFL2, RNF10, TLE4, VWA5B1, FOXP2, EMG1, FRMD7, SLC38A11, CDC42EP2, PMP22, PHLDB2, CDH1, TULP2, OFD1, ORMDL2, LEPR, HAX1, SPINK5, RBM14, ZNF274, ITPRIPL1, TMEM52, PLA2G3, CPD, NUP35,
PWWP2A, REL, ZNF146, IMPDH2, SMAD3, RNF141, SLC47A2, PSG1, SYS1, JMY, PDK4, AADAC, CES1, QRFP, LRRC3, PIGV, TMEM120A, WHRN, RPL21, PLPP5, SMU1, ICAM1, ST13P4, RBM10, TMEM98,
GEMIN5, TIFA, PTPDC1, TRIP10, AGTR1, KIAA1210, RCE1, CD46, MRAP, SLC16A12, CLDN2, OR7C2, PLD1, MOB3B, SLC4A7, CUBN, SLC1A5, WTAP, TPTE, PARD6G, MPZL2, MYH6, ADAMTSL3, RERGL, GPX3,
PQBP1, RPS14, RAB21, PM20D2, LONRF3, RBMS1, CDC20B, PDGFRA, ZXDA, KIAA1217, S100A14, LZTR1, SRSF3, NCKAP5L, NASP, DUOXA1, DSC2, TGIF1, TIMM23B, INVS, NXN, PLCD4, PXDC1, PPARGC1A, PIEZO1,
SOWAHC, FXR1, CTPS1, IFIT1B, CCDC163, LYSMD3, TOP1, THOC6, HSD17B1, SELENOS, NFE2L2, MXI1, RPS8, MRNIP, CYB5A, SLC16A6, CEP120, EFNA4, UBAP1, PCDHB12, PDGFRL, NUP107, CNOT3, LDHAL6B, WFIKKN2,
TRIP12, ITGA5, LHB, ANGPT1, CRYBA1, HAPSTR1, ATF4, PDZRN4, AKR1C2, AHSA1, PATJ, FBH1, NPHS1, CHORDC1, RCL1, WBP1L, FOXO3, CBFA2T2, RPS7, GBE1, ABHD5, CCL4, CHP2, PELI1, ALX4,
DENND4A, SAFB2, SF3B3, ADM, SPART, SLC25A28, SPTY2D1, KDM5B, SPIDR, ZIC2, PERP, HNRNPC, ZBTB16, NUP153, ARSG, CBLC, SNX1, HDX, NOCT, ZNF207, SLC13A4, KCNJ13, SACK1A, S1PR1, ANKRD28,
PTPRU, ZNF536, MASTL, SAT1, TVP23B, WNT6, MED1, ZNF281, CFTR, PPP1R10, ZNF189, FNDC11, SEMA3B, ARCN1, G3BP1, USP37, DDX31, JAK1, TJP3, HIP1R, TFF3, ZFAND4, NIPBL, EHF, SLC39A1,
MECOM, PDGFD, ITPR3, ST7L, MLPH, ITGA10, NDST4, SLC13A3, STEAP4, PCDHGB6, SRRT, USP36, ARL13B

Gene list: PMC7205785-JCMM-24-4981-s004.xlsx-Normal-AVM 差异基因列表-BAVMs Vs Control Down-Regulated Genes
Study: PMC7205785
